tetrahydrofolate interconversion
Drosophila melanogaster, Gene Ontology annotations

The chemical reactions and pathways by which one-carbon (C1) units are transferred between tetrahydrofolate molecules, to synthesize other tetrahydrofolate molecules.

Identifier: GO:0035999
Synonyms: folate cycle; folate transformations
Parent terms: is a one-carbon metabolic process; is a tetrahydrofolate biosynthetic process
Aspect: biological process
Evidence codes: IBA biological aspect of ancestor; IEA electronic annotation; ISS sequence or structural similarity

Genes annotated directly (5):
- Nmdmc (NAD-dependent methylenetetrahydrofolate dehydrogenase): involved in, IBA
- Shmt (Serine hydroxymethyl transferase): involved in, IEA
- Mthfs (Methenyltetrahydrofolate synthetase): involved in, IBA
- pug (pugilist): involved in, IBA; IEA
- CG7560 (uncharacterized protein): involved in, ISS; IBA; IEA
